Organism: Homo sapiens
Source: TransmiR v3, ChIP-seq

Level 1: binding at a predicted promoter (9):
- hsa-mir-6724-1
- hsa-mir-4477a
- hsa-mir-12136
- hsa-mir-6724-3
- hsa-mir-10396b
- hsa-mir-3648-1
- hsa-mir-6724-2
- hsa-mir-10401
- hsa-mir-6724-4

Transcription factor: FANCM (FA complementation group M)
